Disease: severe acute respiratory syndrome
Species: Mus musculus
Database: Alliance of Genome Resources disease annotations
Description: A Coronavirus infectious disease that results in infection located in respiratory tract, has material basis in Severe acute respiratory syndrome coronavirus (SARS-CoV or SARS-CoV-1), a subtype of Betacoronavirus pandemicum, which is transmitted by droplet spread of respiratory secretions, transmitted by ingestion of contaminated food, or transmitted by fomites. The infection has symptom fever, has symptom headache, has symptom body aches, has symptom dry cough, and has symptom hypoxia.
Identifier: DOID:2945
Synonyms: SARS; SARS (Severe Acute Respiratory Syndrome); SARS-CoV infection
Parent terms: is a Coronavirus infectious disease; is a syndrome; is a Respiratory Tract Infections
Evidence codes: IEA electronic annotation; TAS traceable author statement

Associated genes (81):
- Abo (ABO, alpha 1-3-N-acetylgalactosaminyltransferase and alpha 1-3-galactosyltransferase): implicated via orthology, IEA based on ABO (Hsa)
- Ace2 (angiotensin converting enzyme 2): implicated via orthology, IEA based on ACE2 (Hsa)
- Anpep (alanyl aminopeptidase, membrane): marker via orthology, IEA based on ANPEP (Hsa)
- Bpi (bactericidal permeablility increasing protein): marker via orthology, IEA based on BPI (Hsa)
- C1qb (complement component 1, q subcomponent, beta polypeptide): marker via orthology, IEA based on C1QB (Hsa)
- C5ar1 (complement component 5a receptor 1): marker via orthology, IEA based on C5AR1 (Hsa)
- Casp3 (caspase 3): marker via orthology, IEA based on CASP3 (Hsa)
- Casp9 (caspase 9): marker via orthology, IEA based on CASP9 (Hsa)
- Ccl12 (C-C motif chemokine ligand 12): marker via orthology, IEA based on CCL2 (Hsa)
- Ccl2 (C-C motif chemokine ligand 2): marker via orthology, IEA based on CCL2 (Hsa)
- Ccl5 (C-C motif chemokine ligand 5): marker via orthology, IEA based on CCL5 (Hsa) | implicated via orthology, IEA based on CCL5 (Hsa)
- Cd14 (CD14 antigen): marker via orthology, IEA based on CD14 (Hsa)
- Cd209b (CD209b antigen): implicated via orthology, IEA based on CLEC4M (Hsa)
- Cd209d (CD209d antigen): implicated via orthology, IEA based on CLEC4M (Hsa)
- Cd3e (CD3 antigen, epsilon polypeptide): marker via orthology, IEA based on CD3E (Hsa)
- Cd4 (CD4 antigen): marker via orthology, IEA based on CD4 (Hsa)
- Cd68 (CD68 antigen): marker via orthology, IEA based on CD68 (Hsa)
- Cd9 (CD9 antigen): marker via orthology, IEA based on CD9 (Hsa)
- Clcf1 (cardiotrophin-like cytokine factor 1): marker via orthology, IEA based on CLCF1 (Hsa)
- Cxcl1 (C-X-C motif chemokine ligand 1): marker via orthology, IEA based on Cxcl1 (Rno)
- Cxcl10 (C-X-C motif chemokine ligand 10): marker via orthology, IEA based on CXCL10 (Hsa)
- Cxcl5 (C-X-C motif chemokine ligand 5): marker via orthology, IEA based on Cxcl6 (Rno)
- Cxcl9 (C-X-C motif chemokine ligand 9): marker via orthology, IEA based on CXCL9 (Hsa)
- Fgf7 (fibroblast growth factor 7): marker via orthology, IEA based on FGF7 (Hsa)
- Fshb (follicle stimulating hormone beta): marker via orthology, IEA based on FSHB (Hsa)
- Gh (growth hormone): marker via orthology, IEA based on GH1 (Hsa)
- H2-D1 (histocompatibility 2, D region locus 1): implicated via orthology, IEA based on HLA-B (Hsa)
- H2-Ea (histocompatibility 2, class II antigen E alpha): marker via orthology, IEA based on HLA-DRA (Hsa)
- H2-Eb1 (histocompatibility 2, class II antigen E beta): implicated via orthology, IEA based on HLA-DRB1 (Hsa)
- H2-Eb2 (histocompatibility 2, class II antigen E beta2): implicated via orthology, IEA based on HLA-DRB1 (Hsa)
- H2-K1 (histocompatibility 2, K1, K region): implicated via orthology, IEA based on HLA-B (Hsa)
- H2-L (histocompatibility 2, D region locus L): implicated via orthology, IEA based on HLA-B (Hsa)
- H2-M10.1 (histocompatibility 2, M region locus 10.1): implicated via orthology, IEA based on HLA-B (Hsa)
- H2-M10.2 (histocompatibility 2, M region locus 10.2): implicated via orthology, IEA based on HLA-B (Hsa)
- H2-M10.4 (histocompatibility 2, M region locus 10.4): implicated via orthology, IEA based on HLA-B (Hsa)
- H2-M2 (histocompatibility 2, M region locus 2): implicated via orthology, IEA based on HLA-B (Hsa)
- H2-M3 (histocompatibility 2, M region locus 3): implicated via orthology, IEA based on HLA-B (Hsa)
- H2-Q1 (histocompatibility 2, Q region locus 1): implicated via orthology, IEA based on HLA-B (Hsa)
- H2-Q10 (histocompatibility 2, Q region locus 10): implicated via orthology, IEA based on HLA-B (Hsa)
- H2-Q2 (histocompatibility 2, Q region locus 2): implicated via orthology, IEA based on HLA-B (Hsa)
- H2-Q4 (histocompatibility 2, Q region locus 4): implicated via orthology, IEA based on HLA-B (Hsa)
- H2-Q6 (histocompatibility 2, Q region locus 6): implicated via orthology, IEA based on HLA-B (Hsa)
- H2-Q7 (histocompatibility 2, Q region locus 7): implicated via orthology, IEA based on HLA-B (Hsa)
- H2-Q8 (histocompatibility 2, Q region locus 8): implicated via orthology, IEA based on HLA-B (Hsa)
- H2-T23 (histocompatibility 2, T region locus 23): implicated via orthology, IEA based on HLA-B (Hsa)
- Hp (haptoglobin): marker via orthology, IEA based on HP (Hsa)
- Ifng (interferon gamma): implicated via orthology, IEA based on IFNG (Hsa) | marker via orthology, IEA based on IFNG (Hsa)
- Igf1 (insulin-like growth factor 1): marker via orthology, IEA based on IGF1 (Hsa)
- Il10 (interleukin 10): marker via orthology, IEA based on IL10 (Hsa), Il10 (Rno)
- Il12rb1 (interleukin 12 receptor, beta 1): implicated via orthology, IEA based on IL12RB1 (Hsa)
- Il18 (interleukin 18): marker via orthology, IEA based on IL18 (Hsa)
- Il1r1 (interleukin 1 receptor, type I): marker via orthology, IEA based on IL1R1 (Hsa)
- Il6 (interleukin 6): marker via orthology, IEA based on IL6 (Hsa), Il6 (Rno); IEA based on IL6 (Hsa)
- Irf3 (interferon regulatory factor 3): marker via orthology, IEA based on IRF3 (Hsa)
- Itga2b (integrin alpha 2b): marker via orthology, IEA based on ITGA2B (Hsa)
- Lhb (luteinizing hormone beta): marker via orthology, IEA based on LHB (Hsa)
- Msr1 (macrophage scavenger receptor 1): marker via orthology, IEA based on MSR1 (Hsa)
- Nfil3 (nuclear factor, interleukin 3, regulated): marker via orthology, IEA based on NFIL3 (Hsa)
- Pecam1 (platelet/endothelial cell adhesion molecule 1): marker via orthology, IEA based on PECAM1 (Hsa)
- Plat (plasminogen activator, tissue): marker via orthology, IEA based on PLAT (Hsa)
- Pomc (pro-opiomelanocortin-alpha): marker via orthology, IEA based on POMC (Hsa)
- Prl (prolactin): marker via orthology, IEA based on PRL (Hsa)
- Rab31 (RAB31, member RAS oncogene family): marker via orthology, IEA based on RAB31 (Hsa)
- S100a8 (S100 calcium binding protein A8 (calgranulin A)): marker via orthology, IEA based on S100A8 (Hsa)
- Serpina3a (serine (or cysteine) peptidase inhibitor, clade A, member 3A): marker via orthology, IEA based on SERPINA3 (Hsa)
- Serpina3b (serine (or cysteine) peptidase inhibitor, clade A, member 3B): marker via orthology, IEA based on SERPINA3 (Hsa)
- Serpina3c (serine (or cysteine) peptidase inhibitor, clade A, member 3C): marker via orthology, IEA based on SERPINA3 (Hsa)
- Serpina3f (serine (or cysteine) peptidase inhibitor, clade A, member 3F): marker via orthology, IEA based on SERPINA3 (Hsa)
- Serpina3g (serine (or cysteine) peptidase inhibitor, clade A, member 3G): marker via orthology, IEA based on SERPINA3 (Hsa)
- Serpina3i (serine (or cysteine) peptidase inhibitor, clade A, member 3I): marker via orthology, IEA based on SERPINA3 (Hsa)
- Serpina3j (serine (or cysteine) peptidase inhibitor, clade A (alpha-1 antiproteinase, antitrypsin), member 3J): marker via orthology, IEA based on SERPINA3 (Hsa)
- Serpina3k (serine (or cysteine) peptidase inhibitor, clade A, member 3K): marker via orthology, IEA based on SERPINA3 (Hsa)
- Serpina3m (serine (or cysteine) peptidase inhibitor, clade A, member 3M): marker via orthology, IEA based on SERPINA3 (Hsa)
- Serpina3n (serine (or cysteine) peptidase inhibitor, clade A, member 3N): marker via orthology, IEA based on SERPINA3 (Hsa)
- Slpi (secretory leukocyte peptidase inhibitor): marker via orthology, IEA based on SLPI (Hsa)
- Stat1 (signal transducer and activator of transcription 1): implicated, TAS (Stat1<tm1Rds>) PMID:20386712
- Tgfb1 (transforming growth factor, beta 1): marker via orthology, IEA based on TGFB1 (Hsa), Tgfb1 (Rno)
- Thbd (thrombomodulin): marker via orthology, IEA based on THBD (Hsa)
- Tlr2 (toll-like receptor 2): marker via orthology, IEA based on TLR2 (Hsa)
- Tnf (tumor necrosis factor): marker via orthology, IEA based on TNF (Hsa)
- Tshb (thyroid stimulating hormone, beta subunit): marker via orthology, IEA based on TSHB (Hsa)
